# Viral_Stoff-Khalili06_15genes_Common

Organism: Homo sapiens
Source: GeneSigDB
Tissue: Viral
Study organism: Human
Platform: multiple platforms
Source paper: PMID 16410819, Table11

Table 1 Descriptive microarray results of apoptosis genes common to human and mouse liver tissue slices that were upregulated after infection with Adnull or AdDelta24 Only genes with >2-fold change were considered to be modulated. NC means no change.

Genes (15):
- PDCD6IP (programmed cell death 6 interacting protein)
- GADD45B (growth arrest and DNA damage inducible beta)
- PAWR (pro-apoptotic WT1 regulator)
- TIA1 (TIA1 cytotoxic granule associated RNA binding protein)
- CASP3 (caspase 3)
- BCL10 (BCL10 immune signaling adaptor)
- FXR1 (FMR1 autosomal homolog 1)
- BAX (BCL2 associated X, apoptosis regulator)
- BNIP3L (BCL2 interacting protein 3 like)
- FEM1B (fem-1 homolog B)
- INHBA (inhibin subunit beta A)
- CASP4 (caspase 4)
- EGLN3 (egl-9 family hypoxia inducible factor 3)
- SMNDC1 (survival motor neuron domain containing 1)
- CD38 (CD38 molecule)
